IRL-2500
Homo sapiens, DSigDB

Evidence: PubChem bioassay activity

Targets (3):
- CYP2C19 (cytochrome P450 family 2 subfamily C member 19): Potency 10.0 uM
- KAT2A (lysine acetyltransferase 2A): Potency 31.6228 uM
- USP1 (ubiquitin specific peptidase 1): Potency 79.4328 uM
